Organism: Gallus gallus
Source: miEAA, GO Annotations indirect mature

microRNAs (1):
- gga-miR-1a-3p

microRNA set: limb bud formation (GO:0060174)
